Disease: nephronophthisis 2
Species: Xenopus tropicalis
Database: Alliance of Genome Resources disease annotations
Description: A nephronophthisis that has material basis in homozygous or compound heterozygous mutation in the INVS gene on chromosome 9q31.
Identifier: DOID:0111113
Synonyms: infantile nephronophthisis; infantile nephronophthisis 2; NPH2; NPHP2
Parent terms: is a nephronophthisis
Evidence codes: IEA electronic annotation

Associated genes (1):
- invs (inversin): implicated via orthology, IEA based on INVS (Hsa), Invs (Mmu)
